microRNA set: Kmt2a
Species: Mus musculus
Database: miEAA, TransmiR Transcription factors precursor

microRNAs (475):
mmu-mir-5125, mmu-mir-7663, mmu-mir-7030, mmu-mir-7650, mmu-mir-7009, mmu-mir-339, mmu-mir-6910, mmu-mir-8114, mmu-mir-7661, mmu-mir-6967-1, mmu-mir-7020, mmu-mir-6989, mmu-mir-8103, mmu-mir-8111, mmu-mir-7091, mmu-mir-26a-2, mmu-mir-6538, mmu-mir-6996, mmu-mir-7055, mmu-mir-7090, mmu-mir-3620, mmu-mir-1306, mmu-mir-7002, mmu-mir-1191b, mmu-mir-5104b,
mmu-mir-186, mmu-mir-3960, mmu-mir-7079, mmu-mir-1946b, mmu-mir-762, mmu-mir-1668, mmu-mir-19b-2, mmu-mir-7081, mmu-mir-6345, mmu-mir-7034, mmu-mir-151, mmu-mir-7006, mmu-mir-3473f, mmu-mir-7654, mmu-mir-425, mmu-mir-6946, mmu-mir-5615-1, mmu-mir-12201, mmu-mir-6993, mmu-mir-5113, mmu-mir-7665, mmu-mir-6399, mmu-mir-872, mmu-mir-7220, mmu-mir-7058,
mmu-mir-7667, mmu-mir-191, mmu-mir-7648, mmu-mir-1843b, mmu-mir-2861, mmu-mir-7073, mmu-mir-3064, mmu-mir-7029, mmu-mir-6907, mmu-mir-195a, mmu-mir-546, mmu-mir-7011, mmu-mir-7013, mmu-mir-126a, mmu-mir-24-2, mmu-mir-6966, mmu-mir-363, mmu-mir-6984, mmu-mir-1967, mmu-mir-1960, mmu-mir-7578, mmu-mir-12187, mmu-mir-1927, mmu-mir-8099-1, mmu-mir-3062,
mmu-mir-3084-1, mmu-mir-7669, mmu-mir-12188, mmu-mir-1949, mmu-mir-142a, mmu-mir-3113, mmu-mir-7237, mmu-mir-721, mmu-mir-7664, mmu-mir-5122, mmu-mir-5121, mmu-mir-7682, mmu-mir-6964, mmu-mir-7026, mmu-mir-1951, mmu-mir-30e, mmu-mir-5623, mmu-mir-12180, mmu-mir-7036b, mmu-mir-7067, mmu-mir-6933, mmu-mir-345, mmu-mir-18b, mmu-mir-7057, mmu-mir-1902,
mmu-mir-5622, mmu-mir-340, mmu-mir-6916, mmu-mir-7675, mmu-mir-692-3, mmu-mir-12193, mmu-mir-709, mmu-mir-7662, mmu-mir-681, mmu-mir-24-1, mmu-mir-3474, mmu-mir-7670, mmu-let-7f-2, mmu-mir-3075, mmu-mir-6937, mmu-mir-6359, mmu-mir-677, mmu-mir-7038, mmu-mir-5627, mmu-mir-7074, mmu-mir-6902, mmu-mir-6905, mmu-mir-5621, mmu-mir-1981, mmu-mir-5624,
mmu-mir-7084, mmu-mir-3971, mmu-mir-7658, mmu-mir-185, mmu-mir-6961, mmu-mir-1894, mmu-mir-7674, mmu-mir-20b, mmu-mir-713, mmu-mir-5133, mmu-mir-8098, mmu-mir-223, mmu-mir-27b, mmu-mir-6967-2, mmu-mir-6971, mmu-mir-6943, mmu-mir-7653, mmu-mir-107, mmu-mir-6391, mmu-mir-686, mmu-mir-6954, mmu-mir-497a, mmu-mir-6236, mmu-mir-6944, mmu-mir-1982,
mmu-mir-7061, mmu-mir-7212, mmu-mir-3101, mmu-mir-362, mmu-mir-3058, mmu-mir-7059, mmu-mir-7016, mmu-mir-7687, mmu-mir-5107, mmu-mir-719, mmu-mir-7083, mmu-mir-98, mmu-mir-3079, mmu-mir-1839, mmu-mir-32, mmu-mir-6935, mmu-mir-3535, mmu-mir-702, mmu-mir-28a, mmu-mir-8092, mmu-mir-7023, mmu-mir-1930, mmu-mir-1964, mmu-mir-6951, mmu-mir-3083b,
mmu-mir-671, mmu-mir-7017, mmu-mir-6988, mmu-mir-33, mmu-mir-6965, mmu-mir-3069, mmu-mir-500, mmu-mir-664, mmu-mir-6959, mmu-mir-7065, mmu-mir-5131, mmu-mir-5132, mmu-mir-101b, mmu-let-7k, mmu-mir-3572, mmu-mir-7032, mmu-mir-7655, mmu-mir-6982, mmu-mir-1970c, mmu-mir-484, mmu-mir-128-1, mmu-mir-5135, mmu-mir-3618, mmu-mir-12178, mmu-mir-16-2,
mmu-mir-7a-1, mmu-mir-6930, mmu-mir-5618, mmu-mir-6913, mmu-mir-8105, mmu-mir-1933, mmu-mir-5123, mmu-mir-20a, mmu-mir-6899, mmu-mir-342, mmu-mir-7649, mmu-mir-6929, mmu-mir-320, mmu-mir-532, mmu-mir-7003, mmu-mir-140, mmu-mir-6997, mmu-mir-7031, mmu-mir-6908, mmu-mir-92a-1, mmu-mir-6958, mmu-mir-378a, mmu-mir-92a-2, mmu-mir-6962, mmu-mir-678,
mmu-mir-1929, mmu-mir-12192, mmu-mir-6407, mmu-mir-93, mmu-mir-146b, mmu-mir-6914, mmu-mir-8116, mmu-mir-3094, mmu-mir-1943, mmu-mir-3112, mmu-mir-6400, mmu-mir-7050, mmu-mir-6920, mmu-mir-7027, mmu-mir-6956, mmu-mir-6948, mmu-mir-6938, mmu-mir-6541, mmu-mir-6957, mmu-mir-7115, mmu-mir-744, mmu-mir-3098, mmu-mir-5625, mmu-mir-698, mmu-mir-497b,
mmu-mir-3091, mmu-mir-7647, mmu-mir-8102, mmu-mir-7089, mmu-mir-6942, mmu-mir-9b-2, mmu-mir-23a, mmu-mir-466q, mmu-mir-3086, mmu-mir-7024, mmu-mir-1950, mmu-mir-1198, mmu-mir-504, mmu-mir-7666, mmu-mir-6968, mmu-mir-6925, mmu-mir-130b, mmu-mir-6990, mmu-mir-3057, mmu-mir-1190, mmu-mir-8112, mmu-mir-6385, mmu-mir-21a, mmu-mir-7075, mmu-mir-6537,
mmu-mir-6945, mmu-mir-7071, mmu-mir-30c-1, mmu-mir-7042, mmu-mir-207, mmu-mir-200c, mmu-mir-6374, mmu-mir-101a, mmu-mir-9-2, mmu-mir-6936, mmu-mir-1893, mmu-mir-19a, mmu-mir-6931, mmu-mir-3473c, mmu-mir-6371, mmu-mir-7063, mmu-mir-693, mmu-mir-6960, mmu-mir-7001, mmu-mir-3569, mmu-mir-25, mmu-mir-7068, mmu-mir-6928, mmu-mir-1931, mmu-mir-1958,
mmu-mir-6998, mmu-mir-7035, mmu-mir-700, mmu-mir-8119, mmu-mir-142b, mmu-mir-7049, mmu-mir-12186, mmu-mir-6992, mmu-mir-15b, mmu-mir-7028, mmu-mir-8120, mmu-mir-6898, mmu-mir-7069, mmu-mir-761, mmu-mir-6918, mmu-mir-7681, mmu-mir-103-2, mmu-let-7g, mmu-mir-5619, mmu-mir-6979, mmu-mir-704, mmu-mir-7043, mmu-mir-361, mmu-mir-7045, mmu-mir-9769,
mmu-mir-6986, mmu-mir-130c, mmu-mir-7022, mmu-mir-12197, mmu-mir-6970, mmu-mir-5114, mmu-mir-8093, mmu-mir-6904, mmu-mir-1970b, mmu-mir-1947, mmu-mir-1945, mmu-mir-7219, mmu-mir-8108, mmu-mir-219a-1, mmu-mir-7036a, mmu-mir-5134, mmu-mir-7119, mmu-mir-695, mmu-mir-6952, mmu-mir-301a, mmu-mir-6769b, mmu-mir-219c, mmu-mir-1291, mmu-mir-6976, mmu-mir-8094,
mmu-mir-7051, mmu-mir-7085, mmu-mir-1955, mmu-mir-7092, mmu-mir-5116, mmu-mir-7668, mmu-mir-12189, mmu-mir-706, mmu-mir-6418, mmu-mir-7015, mmu-mir-23b, mmu-mir-3077, mmu-mir-6999, mmu-mir-3103, mmu-mir-692-2, mmu-mir-12202, mmu-mir-7018, mmu-mir-150, mmu-mir-7046, mmu-mir-491, mmu-mir-5104, mmu-mir-148b, mmu-mir-6912, mmu-mir-188, mmu-mir-12191,
mmu-mir-6955, mmu-mir-7677, mmu-mir-6516, mmu-mir-1953, mmu-mir-103-1, mmu-mir-19b-1, mmu-mir-3076, mmu-let-7i, mmu-mir-718, mmu-mir-141, mmu-mir-106a, mmu-mir-6921, mmu-mir-3082, mmu-mir-12185, mmu-mir-3473g, mmu-mir-8106, mmu-mir-5103, mmu-mir-5620, mmu-mir-12196, mmu-mir-6897, mmu-mir-1892, mmu-mir-7116, mmu-mir-8100, mmu-mir-652, mmu-mir-6922,
mmu-mir-3100, mmu-mir-7033, mmu-mir-3060, mmu-mir-7053, mmu-mir-3084-2, mmu-mir-505, mmu-mir-6915, mmu-mir-501, mmu-mir-3068, mmu-mir-8107, mmu-mir-6947, mmu-mir-877, mmu-mir-7646, mmu-mir-8096, mmu-mir-7037, mmu-mir-6927, mmu-mir-7082, mmu-mir-6924, mmu-mir-707, mmu-mir-5136, mmu-mir-3473e, mmu-mir-5129, mmu-mir-18a, mmu-mir-101c, mmu-mir-7683,
mmu-mir-1942, mmu-mir-6926, mmu-mir-7088, mmu-mir-301b, mmu-mir-7008, mmu-mir-6987, mmu-mir-7052, mmu-mir-1898, mmu-mir-5130, mmu-mir-7070, mmu-mir-5120, mmu-mir-8115, mmu-mir-1938, mmu-mir-1934, mmu-mir-1192, mmu-mir-7086, mmu-mir-8097, mmu-mir-7227, mmu-mir-7012, mmu-mir-22, mmu-mir-6911, mmu-mir-6994, mmu-mir-6975, mmu-mir-7064, mmu-mir-343,
mmu-mir-17, mmu-mir-3066, mmu-mir-26b, mmu-mir-1b, mmu-mir-7087, mmu-mir-331, mmu-mir-27a, mmu-mir-106b, mmu-mir-8101, mmu-mir-1956, mmu-mir-423, mmu-mir-6900, mmu-mir-5100, mmu-mir-7021, mmu-mir-7048, mmu-mir-8118, mmu-mir-3473d, mmu-mir-7672, mmu-mir-6953, mmu-mir-697, mmu-mir-7054, mmu-mir-6932, mmu-mir-3092, mmu-mir-7651, mmu-mir-7671
